hypopituitarism
Caenorhabditis elegans, Alliance of Genome Resources disease annotations

A pituitary gland disease characterized by the decreased secretion of one or more of the eight hormones normally produced by the pituitary gland.

Identifier: DOID:9406
Synonyms: adenohypophyseal hyposecretion; anterior pituitary hyposecretion syndrome; pituitary hormone deficiency; pituitary hypofunction; pituitary insufficiency
Parent terms: is a pituitary gland disease
Child terms with annotated genes: isolated growth hormone deficiency (3); developmental and epileptic encephalopathy 105 (1); adrenocorticotropic hormone deficiency (1); Culler-Jones syndrome (2); holoprosencephaly 9 (2); Schaaf-Yang syndrome (1); combined pituitary hormone deficiency (6)
Evidence codes: IEA electronic annotation

Associated genes (5):
- unc-42 (Homeobox protein unc-42): implicated via orthology, IEA based on PROP1 (Hsa), Prop1 (Mmu)
- ceh-14 (LIM/homeobox protein ceh-14): implicated via orthology, IEA based on Lhx3 (Mmu)
- mthf-1 (putative methylenetetrahydrofolate reductase (NADPH)): implicated via orthology, IEA based on MTHFR (Hsa)
- eif-2gamma (protein-synthesizing GTPase): implicated via orthology, IEA based on GCD11 (Sce)
- ceh-54 (Homeobox domain-containing protein): implicated via orthology, IEA based on Hesx1 (Mmu)

Further genes annotated to more specific terms (11):
- ceh-37 (Homeobox domain-containing protein;Homeobox protein ceh-37)
- dhrr-1 (G_PROTEIN_RECEP_F2_4 domain-containing protein)
- dna-2 (DNA replication ATP-dependent helicase/nuclease DNA2)
- gex-2 (Cytoplasmic FMR1-interacting protein homolog)
- hid-1 (Protein HID1)
- sax-3 (Protein sax-3)
- sox-2 (HMG box domain-containing protein;Transcription factor sox-2)
- tbx-8 (T-box transcription factor tbx-8)
- tra-1 (Sex-determining transformer protein 1)
- ttx-1 (Homeobox protein ttx-1)
- ztf-14 (C2H2-type domain-containing protein)
